Organism: Mus musculus
Source: Enrichr library GeneSigDB
Set type: gene signatures transcribed from tables of published papers
Resource: https://pubmed.ncbi.nlm.nih.gov/22110038/

Genes (327):
Sapcd2, Camsap3, Cenpw, Atat1, Bmerb1, Dnaaf9, Parpbp, Dusp8, Smim48, 6330409D20Rik, Nol4l, Clmp, Btbd8, Aak1, Abca7, AC102494.1, AC121909.1, AC127685.1, AC129184.1, AC151990.1, AC153591.2, AC155941.1, Acer3, Actl6b, Adcy5,
Add2, Afap1, Ago4, Aifm3, Akr1b1, AL928638.2, Ano4, Apba1, Apbb1, Apc, Apc2, Aplp1, Aqp6, Arhgef7, Arpp21, Asic1, Asphd1, Asxl3, Atl1, Atp8b2, Atp9a, Aurka, BC005764, BC031353, BC048355,
Bdh1, Bin1, Birc5, Brsk2, Bub1b, C79407, Cacna1b, Cacna1c, Cacnb3, Cacnb4, Cadm2, Cadm3, Cadps, Ccna2, Ccnb1, Ccnb2, Ccser1, Cd200, Cdc20, Cdc25c, Cdc42, Cdca2, Cdca3, Cdca8, Cdk5r1,
Cdkn3, Celf3, Celf4, Celf5, Cemip2, Cenpa, Cenpp, Cep55, Chd3, Chgb, Ckap2, Ckap2l, Clvs1, Cnih2, Cntn1, Cntn2, Cpeb2, Cpeb4, Ctsf, Cxadr, Cyfip2, Nrep, Knstrn, Plppr4, Dbn1,
Dbndd1, Dclk1, Dcx, Disp2, Dlgap5, Dmxl2, Dnajc6, Dner, Dop1a, Dop1b, Dpysl3, Dtna, Plppr1, Edil3, Efnb2, Efr3b, Ehd3, Elavl4, Elmo1, Eml5, Epb41l1, Etv5, Fbxo32, Fbxo7,
Fkbp1b, Gabbr1, Gas2l3, Gdpd5, Ggt7, Gimap8, Gjd2, Glce, Gmip, Gng3, Gpm6a, Gpr162, Gpr173, Gprin3, Gria4, Grik2, Grina, Gyg1, H2ac25, Hivep1, Hivep2, Hmmr, Hook1, Hrk, Igfbpl1,
Ina, Jph4, Kcnk2, Kcnq2, Kdm5b, Kidins220, Kif1b, Kif20a, Kif21b, Kif22, Kif23, Kif2c, Kif3c, Kif5a, Kif5c, Kifc2, Klc1, Klf12, Klf7, Klhdc8a, Klhl32, Klhl35, L1cam, Lhx1, Lrrtm2,
Lsamp, Magi1, Map3k12, Map6, Mapk10, Mapk8ip1, Mapt, Mast1, Mcf2l, Metrn, Mgat5b, Mindy2, Mkrn1, Mllt11, Mmp24, Mir678, Map2, Map4, Myt1, Myt1l, Nacad, Nap1l2, Napb, Ncapg, Ndc80,
Nde1, Ndrg4, Neurod1, Nhlh1, Nhlh2, Nkain1, Notch2, Npr2, Nptx1, Nrcam, Nrxn1, Nusap1, Oip5, Olfml2b, Pak1, Pak5, Pcdh20, Pcdhb9, Pcsk1n, Pde4d, Pdzrn3, Pea15a, Pf4, Pgm2l1, Phf20l1,
Phgdh, Pid1, Pik3r1, Pik3r3, Pimreg, Pkia, Plcb1, Plcd1, Plk1, Plxna3, Pnoc, Podxl2, Porcn, Ppm1e, Prkcb, Prkcz, Prrt2, Pter, Rab33a, Rab3a, Rab6b, Rabgap1l, Rbbp6, Rbfox1, Rcan2,
Rgs17, Rnasel, Rora, RP23-344H22.1, Rtn1, S100a16, Scn3a, Scn8a, Scrn1, Scrt1, Scrt2, Sema4f, Sema4g, Sema6a, Septin3, Septin5, Serping1, Serpini1, Sez6l2, Sgip1, Sgo1, Sh2d3c, Sh3bp5, Sh3kbp1, Shank3,
Slc17a6, Smarca1, Snap25, Snap91, Sorbs1, Spag5, Spc24, Spdl1, Sphkap, Srr, Ss18l1, St8sia2, Stk36, Stmn2, Stmn4, Stxbp1, Sv2a, Sv2b, Syngr3, Synpr, Syp, Syt1, Syt11, Tacc3, Tcp11l2,
Tex14, Thra, Tle2, Tmem169, Tmem191, Tmtc2, Tnik, Tpm3, Trio, Trnp1, Trp53inp2, Trpc4ap, Tspoap1, Tspyl4, Ttyh2, Tub, Tuba1c, Tubb2a, Tubb3, Tubb4a, Ube2c, Ube2ql1, Wdr13, Wdr47, Ypel4,
Zbtb46, Zfpm2, Zfp423

Gene set: 19185848-TableS1
Study: PMID:19185848
